Plaque, Atherosclerotic
Homo sapiens, Harmonizome dataset HuGE Navigator Gene-Phenotype Associations

Set type: phenotype
Association: gene-phenotype associations by automated GWAS curation
Measurement: genetic association by text-mining

Genes (87):
CCR7, ALOX5AP, SERPINE1, CDKN2B, MTHFR, HP, MMP3, TGFB1, GJA5, CYP7A1, KNG1, VWF, SELPLG, TDP1, FCN1, LRP6, IL10, CYBA, AP3S2, MMP9, APOA5, MBL2, SLC25A14, LINGO1, IL4,
MMP7, CDKN2B-AS1, MMP12, VEGFA, TNF, LIPG, TNFRSF11B, MMP8, FCN3, FCN2, FSD2, APPL1, APOE, AGBL1, MMP14, MT-TL1, MMP1, LYZL1, THBS1, ITGB3, CD14, ADIPOQ, TLR4, CCN2, LIPE,
CDKN2A, EFL1, MT-TK, OLR1, LIPC, SOX6, NAV2, IL6, MGP, MPO, DPP4, MMP10, MMP2, CCL21, MYOD1, SIRT6, EFCAB11, MTTP, CCR5, CARD8, PTGS2, FGB, ABCA1, CRP, UCP1,
LTA, CCL19, CD36, LDLR, PTPN9, APOB, PLTP, LPL, CAT, UCP3, ADIPOR1, IL1B
